GO term: immune response in nasopharyngeal-associated lymphoid tissue
Species: Mus musculus
Database: Gene Ontology annotations
Description: An immune response taking place in the nasopharyngeal-associated lymphoid tissue (NALT). NALT includes the tonsils and adenoids.
Identifier: GO:0002395
Synonyms: immune response in NALT
Parent terms: is a immune response in gut-associated lymphoid tissue
Aspect: biological process
Evidence codes: IBA biological aspect of ancestor; IEA electronic annotation; IMP mutant phenotype

Genes annotated directly (3):
- Bpifa1 (BPI fold containing family A, member 1): involved in, IBA; IEA
- Ttll1 (tubulin tyrosine ligase-like 1): acts upstream of or within, IMP (occurs in nose) PMID:29440671; IMP (occurs in nasal cavity respiratory epithelium) PMID:29440671
- Bpifa5 (BPI fold containing family A, member 5): involved in, IBA
